microRNA set: glutamatergic synapse (GO:0098978)
Species: Homo sapiens
Database: miEAA, GO Annotations indirect mature

microRNAs (1143):
hsa-miR-4441, hsa-miR-6750-5p, hsa-miR-6787-5p, hsa-miR-17-3p, hsa-miR-6749-3p, hsa-miR-4700-5p, hsa-miR-132-3p, hsa-miR-6888-5p, hsa-miR-1185-5p, hsa-miR-188-5p, hsa-miR-192-3p, hsa-miR-302a-3p, hsa-miR-3622b-3p, hsa-miR-199b-5p, hsa-miR-5688, hsa-miR-5187-5p, hsa-miR-585-3p, hsa-miR-8059, hsa-miR-3666, hsa-miR-4726-5p, hsa-miR-3918, hsa-miR-661, hsa-miR-4446-5p, hsa-miR-4517, hsa-miR-4279,
hsa-miR-3615, hsa-miR-412-3p, hsa-miR-627-3p, hsa-miR-425-3p, hsa-miR-9500, hsa-miR-154-5p, hsa-miR-4781-5p, hsa-miR-6781-5p, hsa-miR-873-5p, hsa-miR-4270, hsa-miR-7114-5p, hsa-miR-3162-3p, hsa-miR-4748, hsa-miR-483-5p, hsa-miR-26b-5p, hsa-miR-218-5p, hsa-miR-4473, hsa-miR-4728-5p, hsa-miR-449b-5p, hsa-let-7i-3p, hsa-miR-92b-5p, hsa-miR-300, hsa-miR-4472, hsa-miR-664a-3p, hsa-miR-200b-3p,
hsa-miR-591, hsa-miR-32-5p, hsa-miR-3130-3p, hsa-miR-6811-5p, hsa-miR-4481, hsa-miR-3151-5p, hsa-miR-548ae-3p, hsa-miR-320c, hsa-miR-5692a, hsa-miR-6744-5p, hsa-miR-340-3p, hsa-miR-7153-3p, hsa-miR-493-5p, hsa-miR-4803, hsa-miR-4478, hsa-miR-1182, hsa-miR-125b-2-3p, hsa-miR-503-5p, hsa-miR-3646, hsa-miR-107, hsa-miR-658, hsa-miR-6789-3p, hsa-miR-6796-5p, hsa-miR-6505-5p, hsa-miR-6849-3p,
hsa-miR-135a-3p, hsa-miR-6086, hsa-miR-330-3p, hsa-miR-6837-5p, hsa-miR-33b-5p, hsa-miR-409-3p, hsa-miR-4753-5p, hsa-miR-181a-2-3p, hsa-miR-18b-5p, hsa-miR-338-3p, hsa-miR-3127-5p, hsa-miR-6799-5p, hsa-miR-5003-5p, hsa-miR-194-5p, hsa-miR-4263, hsa-miR-15b-5p, hsa-miR-342-3p, hsa-miR-6817-3p, hsa-miR-200c-3p, hsa-miR-5693, hsa-miR-6848-5p, hsa-miR-7110-3p, hsa-miR-92b-3p, hsa-miR-4768-3p, hsa-miR-5093,
hsa-miR-934, hsa-miR-374c-3p, hsa-miR-6079, hsa-miR-30d-5p, hsa-miR-548o-3p, hsa-miR-4791, hsa-miR-365b-3p, hsa-miR-98-5p, hsa-miR-101-3p, hsa-miR-328-5p, hsa-miR-520g-3p, hsa-miR-1246, hsa-miR-3688-5p, hsa-miR-6742-5p, hsa-miR-373-3p, hsa-let-7d-5p, hsa-miR-5680, hsa-miR-4422, hsa-miR-3194-5p, hsa-miR-5088-5p, hsa-miR-6125, hsa-miR-1271-5p, hsa-miR-99b-3p, hsa-miR-6766-5p, hsa-miR-4672,
hsa-miR-3141, hsa-miR-3927-3p, hsa-miR-4307, hsa-miR-4486, hsa-miR-513c-3p, hsa-miR-5787, hsa-miR-4529-5p, hsa-miR-31-3p, hsa-miR-3680-3p, hsa-miR-30e-5p, hsa-miR-1233-5p, hsa-miR-4518, hsa-miR-6769a-3p, hsa-miR-7977, hsa-miR-7156-3p, hsa-miR-4433b-3p, hsa-miR-3175, hsa-miR-660-3p, hsa-miR-3659, hsa-miR-3202, hsa-miR-5591-5p, hsa-miR-520b-3p, hsa-miR-642b-5p, hsa-miR-211-5p, hsa-miR-548ap-3p,
hsa-miR-450a-2-3p, hsa-miR-5000-5p, hsa-miR-361-3p, hsa-miR-6826-3p, hsa-miR-4282, hsa-miR-6894-3p, hsa-miR-6771-5p, hsa-miR-497-3p, hsa-miR-3148, hsa-miR-570-3p, hsa-miR-1179, hsa-miR-885-3p, hsa-miR-548n, hsa-miR-708-5p, hsa-miR-4283, hsa-miR-6501-3p, hsa-miR-6827-3p, hsa-miR-670-3p, hsa-miR-6895-3p, hsa-miR-18a-5p, hsa-miR-4710, hsa-miR-3678-3p, hsa-miR-4520-3p, hsa-miR-3192-5p, hsa-miR-2116-3p,
hsa-miR-6875-5p, hsa-miR-4306, hsa-miR-4324, hsa-miR-5590-3p, hsa-miR-5586-3p, hsa-miR-4763-3p, hsa-miR-4446-3p, hsa-miR-6885-3p, hsa-miR-4716-3p, hsa-miR-548az-5p, hsa-miR-6778-3p, hsa-miR-4755-5p, hsa-miR-6857-5p, hsa-miR-660-5p, hsa-miR-7160-3p, hsa-miR-511-3p, hsa-miR-6823-5p, hsa-miR-3611, hsa-miR-4260, hsa-let-7e-5p, hsa-miR-6738-3p, hsa-miR-6878-5p, hsa-miR-6734-5p, hsa-miR-1914-3p, hsa-miR-507,
hsa-miR-557, hsa-miR-101-5p, hsa-miR-3614-3p, hsa-miR-4537, hsa-miR-520a-5p, hsa-miR-6815-5p, hsa-miR-6499-3p, hsa-miR-4252, hsa-miR-6751-5p, hsa-miR-18a-3p, hsa-miR-4797-5p, hsa-miR-6746-5p, hsa-miR-548z, hsa-miR-3941, hsa-miR-136-5p, hsa-miR-7844-5p, hsa-miR-4758-3p, hsa-miR-6733-3p, hsa-miR-302b-3p, hsa-miR-7111-5p, hsa-miR-4659a-3p, hsa-miR-1321, hsa-miR-3065-3p, hsa-miR-4659b-3p, hsa-miR-324-3p,
hsa-miR-6833-3p, hsa-miR-4642, hsa-miR-3686, hsa-miR-21-5p, hsa-miR-539-5p, hsa-miR-548q, hsa-miR-4515, hsa-miR-3913-5p, hsa-miR-155-5p, hsa-miR-6735-5p, hsa-miR-6870-5p, hsa-miR-8076, hsa-miR-4284, hsa-miR-6845-3p, hsa-let-7a-3p, hsa-miR-6859-5p, hsa-miR-4632-5p, hsa-miR-500a-5p, hsa-miR-19b-3p, hsa-miR-3121-3p, hsa-miR-586, hsa-miR-3924, hsa-miR-4795-3p, hsa-miR-4787-5p, hsa-miR-4753-3p,
hsa-miR-216a-3p, hsa-miR-30b-3p, hsa-miR-4427, hsa-miR-4745-5p, hsa-miR-4531, hsa-miR-483-3p, hsa-miR-501-5p, hsa-miR-548av-5p, hsa-miR-381-5p, hsa-miR-3151-3p, hsa-miR-676-3p, hsa-miR-4510, hsa-miR-4300, hsa-miR-759, hsa-miR-578, hsa-miR-4768-5p, hsa-miR-605-5p, hsa-miR-5681a, hsa-miR-4458, hsa-miR-6514-3p, hsa-miR-495-3p, hsa-miR-6780b-5p, hsa-miR-3191-3p, hsa-miR-484, hsa-miR-1286,
hsa-miR-20a-3p, hsa-miR-4434, hsa-miR-6780a-5p, hsa-miR-2115-3p, hsa-miR-4737, hsa-miR-1227-5p, hsa-miR-5090, hsa-miR-130a-3p, hsa-miR-548aa, hsa-miR-6838-5p, hsa-miR-449c-3p, hsa-miR-1908-3p, hsa-miR-6850-3p, hsa-miR-3119, hsa-miR-6800-3p, hsa-miR-4658, hsa-miR-8058, hsa-miR-3714, hsa-miR-4533, hsa-miR-215-5p, hsa-miR-200a-3p, hsa-miR-6768-5p, hsa-miR-4433a-3p, hsa-miR-4651, hsa-miR-1268b,
hsa-miR-6884-5p, hsa-miR-1199-5p, hsa-miR-5089-5p, hsa-miR-6788-5p, hsa-miR-501-3p, hsa-miR-149-5p, hsa-miR-377-3p, hsa-miR-6870-3p, hsa-miR-6845-5p, hsa-miR-122-5p, hsa-miR-1208, hsa-miR-200b-5p, hsa-miR-34a-5p, hsa-miR-548aj-3p, hsa-miR-3619-3p, hsa-miR-130b-3p, hsa-miR-96-5p, hsa-miR-6895-5p, hsa-miR-15a-5p, hsa-miR-4660, hsa-miR-548p, hsa-miR-181c-5p, hsa-miR-1249-5p, hsa-miR-4520-2-3p, hsa-miR-6779-5p,
hsa-miR-6847-3p, hsa-miR-493-3p, hsa-miR-133a-5p, hsa-miR-1288-3p, hsa-miR-545-3p, hsa-miR-6853-5p, hsa-miR-186-3p, hsa-miR-485-5p, hsa-miR-3622a-3p, hsa-miR-6887-5p, hsa-miR-6769a-5p, hsa-miR-4688, hsa-miR-6754-5p, hsa-miR-1264, hsa-miR-7843-5p, hsa-miR-603, hsa-miR-1343-5p, hsa-miR-4302, hsa-miR-3125, hsa-miR-4519, hsa-miR-1910-3p, hsa-miR-329-3p, hsa-miR-466, hsa-miR-4638-5p, hsa-miR-3664-3p,
hsa-miR-3190-5p, hsa-miR-3157-5p, hsa-miR-4763-5p, hsa-miR-6774-5p, hsa-miR-203a-5p, hsa-miR-1248, hsa-miR-8063, hsa-miR-520e-3p, hsa-miR-6797-5p, hsa-let-7f-1-3p, hsa-miR-182-5p, hsa-miR-6741-3p, hsa-miR-576-5p, hsa-miR-30e-3p, hsa-miR-4789-3p, hsa-miR-760, hsa-miR-34c-5p, hsa-miR-3620-5p, hsa-miR-210-3p, hsa-miR-374b-5p, hsa-miR-5195-3p, hsa-miR-146b-5p, hsa-miR-4258, hsa-miR-455-3p, hsa-miR-1227-3p,
hsa-miR-142-3p, hsa-miR-324-5p, hsa-miR-6133, hsa-miR-6792-3p, hsa-miR-6507-3p, hsa-miR-4694-3p, hsa-miR-6753-5p, hsa-miR-4778-3p, hsa-miR-183-3p, hsa-miR-671-5p, hsa-miR-599, hsa-miR-7853-5p, hsa-miR-135b-3p, hsa-miR-1207-5p, hsa-miR-340-5p, hsa-miR-23c, hsa-miR-766-5p, hsa-miR-3679-3p, hsa-miR-4301, hsa-miR-6886-3p, hsa-miR-432-3p, hsa-miR-320b, hsa-miR-4698, hsa-miR-4684-3p, hsa-miR-6756-5p,
hsa-miR-4436a, hsa-miR-125a-3p, hsa-miR-5010-5p, hsa-miR-1255a, hsa-miR-423-5p, hsa-miR-4436b-5p, hsa-miR-33a-5p, hsa-miR-5587-5p, hsa-miR-4680-3p, hsa-miR-4654, hsa-miR-3944-5p, hsa-miR-558, hsa-miR-4437, hsa-miR-1236-3p, hsa-miR-4764-5p, hsa-miR-623, hsa-miR-4720-3p, hsa-miR-141-3p, hsa-miR-16-5p, hsa-miR-8485, hsa-miR-765, hsa-miR-561-3p, hsa-miR-3689a-3p, hsa-miR-5692b, hsa-miR-1185-2-3p,
hsa-miR-6743-5p, hsa-miR-320d, hsa-miR-4649-3p, hsa-miR-5582-3p, hsa-let-7f-2-3p, hsa-miR-1278, hsa-miR-3201, hsa-miR-1272, hsa-miR-301b-3p, hsa-miR-6879-5p, hsa-miR-6881-5p, hsa-miR-4524a-5p, hsa-miR-486-5p, hsa-miR-6769b-5p, hsa-miR-129-1-3p, hsa-miR-6847-5p, hsa-miR-4701-5p, hsa-miR-525-3p, hsa-miR-4457, hsa-miR-552-3p, hsa-miR-2681-3p, hsa-miR-100-5p, hsa-miR-6880-5p, hsa-miR-651-3p, hsa-miR-4318,
hsa-miR-4650-3p, hsa-miR-197-3p, hsa-miR-1324, hsa-miR-5187-3p, hsa-miR-4695-3p, hsa-miR-3943, hsa-miR-296-5p, hsa-miR-144-3p, hsa-miR-548j-3p, hsa-miR-6822-5p, hsa-miR-611, hsa-miR-1294, hsa-miR-767-5p, hsa-miR-7851-3p, hsa-miR-4691-5p, hsa-miR-4699-5p, hsa-miR-1269b, hsa-miR-3184-5p, hsa-miR-6873-5p, hsa-miR-548am-3p, hsa-miR-193a-3p, hsa-miR-6852-3p, hsa-miR-1256, hsa-miR-22-3p, hsa-miR-103a-3p,
hsa-miR-616-3p, hsa-miR-6513-3p, hsa-let-7i-5p, hsa-let-7b-3p, hsa-miR-1185-1-3p, hsa-miR-2681-5p, hsa-miR-222-5p, hsa-miR-24-3p, hsa-miR-93-5p, hsa-miR-1199-3p, hsa-miR-3915, hsa-miR-106b-5p, hsa-miR-92a-2-5p, hsa-miR-6775-5p, hsa-miR-503-3p, hsa-miR-5696, hsa-miR-652-3p, hsa-miR-450b-5p, hsa-miR-3934-3p, hsa-miR-6829-5p, hsa-miR-3187-3p, hsa-miR-5584-5p, hsa-miR-3158-3p, hsa-miR-27b-3p, hsa-miR-1306-5p,
hsa-miR-8085, hsa-miR-592, hsa-miR-17-5p, hsa-miR-4695-5p, hsa-miR-568, hsa-miR-6785-5p, hsa-miR-4723-3p, hsa-miR-302e, hsa-miR-23b-3p, hsa-miR-582-5p, hsa-miR-374b-3p, hsa-miR-382-3p, hsa-miR-3161, hsa-miR-142-5p, hsa-miR-3689b-3p, hsa-miR-520f-3p, hsa-miR-1296-5p, hsa-miR-3928-3p, hsa-miR-122b-5p, hsa-miR-4735-3p, hsa-miR-4705, hsa-miR-6728-5p, hsa-miR-6089, hsa-miR-214-5p, hsa-miR-1-3p,
hsa-miR-1304-3p, hsa-miR-5695, hsa-miR-1915-3p, hsa-miR-1255b-5p, hsa-miR-3196, hsa-miR-4708-3p, hsa-miR-3150a-3p, hsa-miR-544b, hsa-miR-4725-5p, hsa-miR-6778-5p, hsa-miR-506-3p, hsa-miR-211-3p, hsa-miR-3155b, hsa-miR-150-5p, hsa-miR-6893-5p, hsa-miR-504-5p, hsa-miR-877-3p, hsa-miR-2861, hsa-miR-6821-5p, hsa-miR-486-3p, hsa-miR-6512-3p, hsa-miR-4496, hsa-miR-3622b-5p, hsa-miR-1229-3p, hsa-miR-5194,
hsa-miR-548aq-3p, hsa-miR-5011-5p, hsa-miR-4713-5p, hsa-miR-372-3p, hsa-miR-449a, hsa-miR-4779, hsa-miR-196a-5p, hsa-miR-4524b-5p, hsa-miR-6726-5p, hsa-miR-432-5p, hsa-miR-199a-3p, hsa-miR-1261, hsa-miR-6883-3p, hsa-miR-6809-5p, hsa-miR-129-2-3p, hsa-miR-4505, hsa-miR-1307-3p, hsa-miR-4644, hsa-miR-3665, hsa-miR-3127-3p, hsa-miR-193b-3p, hsa-miR-6514-5p, hsa-miR-31-5p, hsa-miR-4740-5p, hsa-miR-584-3p,
hsa-miR-4671-3p, hsa-miR-583, hsa-miR-4675, hsa-miR-4736, hsa-miR-6796-3p, hsa-miR-7108-5p, hsa-miR-190a-3p, hsa-miR-192-5p, hsa-let-7g-5p, hsa-miR-4262, hsa-miR-181b-5p, hsa-miR-6129, hsa-miR-154-3p, hsa-miR-577, hsa-miR-5582-5p, hsa-miR-548t-5p, hsa-miR-642a-3p, hsa-miR-6758-5p, hsa-miR-6866-3p, hsa-miR-665, hsa-miR-23a-3p, hsa-miR-506-5p, hsa-miR-6802-5p, hsa-miR-128-2-5p, hsa-miR-4291,
hsa-miR-6715a-3p, hsa-miR-22-5p, hsa-miR-877-5p, hsa-miR-1297, hsa-miR-6867-3p, hsa-miR-6816-5p, hsa-miR-490-3p, hsa-miR-5193, hsa-miR-875-3p, hsa-miR-3613-3p, hsa-miR-5701, hsa-miR-4722-5p, hsa-miR-1276, hsa-miR-1914-5p, hsa-miR-887-5p, hsa-miR-130a-5p, hsa-miR-7106-3p, hsa-miR-4684-5p, hsa-miR-6856-3p, hsa-miR-3126-5p, hsa-miR-654-5p, hsa-miR-512-3p, hsa-miR-20b-5p, hsa-miR-6499-5p, hsa-miR-4469,
hsa-miR-361-5p, hsa-miR-4470, hsa-miR-1197, hsa-miR-10b-5p, hsa-miR-4738-3p, hsa-miR-202-3p, hsa-miR-6508-3p, hsa-miR-3928-5p, hsa-miR-6509-5p, hsa-miR-6768-3p, hsa-miR-6866-5p, hsa-miR-30b-5p, hsa-miR-548c-3p, hsa-miR-4756-5p, hsa-miR-4451, hsa-miR-3692-3p, hsa-miR-6810-5p, hsa-miR-346, hsa-miR-885-5p, hsa-miR-3691-5p, hsa-miR-4721, hsa-miR-30c-1-3p, hsa-miR-520h, hsa-miR-1269a, hsa-miR-500b-3p,
hsa-miR-6511b-5p, hsa-miR-5088-3p, hsa-miR-6083, hsa-miR-542-5p, hsa-miR-143-5p, hsa-miR-4743-5p, hsa-miR-574-5p, hsa-miR-4525, hsa-miR-551b-5p, hsa-miR-4747-5p, hsa-miR-3166, hsa-miR-4328, hsa-miR-6763-5p, hsa-miR-524-3p, hsa-miR-891a-3p, hsa-miR-296-3p, hsa-miR-4500, hsa-miR-335-3p, hsa-miR-362-3p, hsa-miR-3934-5p, hsa-miR-93-3p, hsa-miR-5681b, hsa-miR-4793-5p, hsa-miR-7153-5p, hsa-miR-30d-3p,
hsa-miR-6881-3p, hsa-miR-642b-3p, hsa-miR-3122, hsa-miR-4706, hsa-miR-744-5p, hsa-miR-6809-3p, hsa-miR-98-3p, hsa-miR-3606-3p, hsa-miR-124-3p, hsa-miR-508-5p, hsa-miR-4467, hsa-miR-25-5p, hsa-miR-320a-3p, hsa-miR-5003-3p, hsa-miR-2392, hsa-miR-619-5p, hsa-miR-629-3p, hsa-miR-194-3p, hsa-miR-6856-5p, hsa-miR-5699-5p, hsa-miR-4303, hsa-miR-1303, hsa-miR-377-5p, hsa-miR-3929, hsa-miR-6872-3p,
hsa-miR-4769-5p, hsa-miR-4436b-3p, hsa-miR-526b-3p, hsa-let-7f-5p, hsa-miR-5047, hsa-miR-3529-3p, hsa-miR-140-5p, hsa-miR-487b-3p, hsa-miR-505-3p, hsa-miR-6867-5p, hsa-miR-4438, hsa-let-7a-5p, hsa-miR-655-3p, hsa-miR-5588-3p, hsa-miR-520d-3p, hsa-miR-6720-5p, hsa-miR-7159-5p, hsa-miR-3163, hsa-miR-550b-2-5p, hsa-miR-5684, hsa-miR-30c-2-3p, hsa-miR-4468, hsa-miR-27b-5p, hsa-miR-152-3p, hsa-miR-2110,
hsa-miR-4709-5p, hsa-miR-1323, hsa-miR-588, hsa-miR-6764-5p, hsa-miR-3662, hsa-miR-615-3p, hsa-miR-191-3p, hsa-miR-139-5p, hsa-miR-331-5p, hsa-miR-423-3p, hsa-miR-10a-5p, hsa-miR-4762-3p, hsa-miR-6835-3p, hsa-miR-135a-5p, hsa-miR-4287, hsa-miR-6509-3p, hsa-miR-374a-3p, hsa-miR-5583-3p, hsa-miR-302c-3p, hsa-miR-6756-3p, hsa-miR-19a-3p, hsa-miR-616-5p, hsa-miR-3156-3p, hsa-miR-3176, hsa-miR-6721-5p,
hsa-miR-6890-3p, hsa-miR-16-1-3p, hsa-miR-148b-3p, hsa-miR-6791-5p, hsa-miR-375-3p, hsa-miR-545-5p, hsa-miR-6865-5p, hsa-miR-4529-3p, hsa-miR-644a, hsa-miR-1275, hsa-miR-4314, hsa-miR-329-5p, hsa-miR-26a-1-3p, hsa-miR-6877-5p, hsa-miR-4465, hsa-miR-6794-5p, hsa-miR-4635, hsa-miR-195-5p, hsa-miR-6825-5p, hsa-miR-6840-5p, hsa-miR-6873-3p, hsa-miR-20b-3p, hsa-miR-6504-3p, hsa-miR-6750-3p, hsa-miR-199a-5p,
hsa-miR-5100, hsa-miR-3160-3p, hsa-miR-4674, hsa-miR-6795-5p, hsa-miR-7-5p, hsa-miR-1301-3p, hsa-miR-4665-5p, hsa-miR-4725-3p, hsa-miR-4723-5p, hsa-miR-516a-3p, hsa-miR-6762-5p, hsa-miR-490-5p, hsa-miR-892a, hsa-miR-6510-3p, hsa-miR-3689c, hsa-miR-939-5p, hsa-miR-326, hsa-miR-3134, hsa-miR-548x-3p, hsa-miR-8064, hsa-miR-4749-5p, hsa-miR-146a-5p, hsa-miR-29a-5p, hsa-miR-513a-3p, hsa-miR-3185,
hsa-miR-6874-3p, hsa-miR-663b, hsa-miR-4480, hsa-miR-1200, hsa-miR-646, hsa-miR-1265, hsa-miR-362-5p, hsa-miR-676-5p, hsa-miR-26a-5p, hsa-miR-942-5p, hsa-miR-33a-3p, hsa-miR-4276, hsa-miR-6757-3p, hsa-miR-7150, hsa-miR-4648, hsa-miR-4696, hsa-miR-1229-5p, hsa-miR-6506-5p, hsa-miR-3909, hsa-miR-564, hsa-miR-576-3p, hsa-miR-4534, hsa-miR-30a-5p, hsa-miR-4685-3p, hsa-miR-548l,
hsa-miR-100-3p, hsa-miR-4756-3p, hsa-miR-8082, hsa-miR-186-5p, hsa-miR-548t-3p, hsa-miR-7854-3p, hsa-miR-103a-2-5p, hsa-miR-4456, hsa-miR-6834-5p, hsa-miR-548ah-5p, hsa-miR-128-3p, hsa-miR-5000-3p, hsa-miR-769-5p, hsa-miR-4799-5p, hsa-miR-6827-5p, hsa-miR-1238-3p, hsa-miR-618, hsa-miR-764, hsa-miR-4311, hsa-miR-548m, hsa-miR-4295, hsa-miR-491-5p, hsa-miR-520c-3p, hsa-miR-1273h-5p, hsa-miR-27a-3p,
hsa-miR-224-3p, hsa-let-7c-3p, hsa-miR-1587, hsa-miR-4640-5p, hsa-miR-7113-5p, hsa-miR-6719-3p, hsa-miR-381-3p, hsa-miR-1268a, hsa-miR-151a-5p, hsa-miR-548e-5p, hsa-miR-4464, hsa-miR-500b-5p, hsa-miR-3919, hsa-miR-3612, hsa-miR-496, hsa-miR-653-3p, hsa-miR-126-5p, hsa-miR-331-3p, hsa-miR-3145-5p, hsa-miR-590-3p, hsa-miR-579-3p, hsa-miR-508-3p, hsa-miR-2276-3p, hsa-miR-6783-5p, hsa-miR-6731-5p,
hsa-miR-6771-3p, hsa-miR-369-3p, hsa-miR-4796-3p, hsa-miR-5690, hsa-miR-4687-5p, hsa-miR-3139, hsa-miR-6787-3p, hsa-miR-4632-3p, hsa-miR-548ac, hsa-miR-6762-3p, hsa-miR-302d-3p, hsa-miR-6876-3p, hsa-miR-3131, hsa-miR-3978, hsa-miR-1251-3p, hsa-miR-5197-5p, hsa-miR-940, hsa-miR-6515-3p, hsa-miR-513b-5p, hsa-miR-4687-3p, hsa-miR-574-3p, hsa-miR-4772-3p, hsa-miR-3116, hsa-miR-4477a, hsa-miR-548ah-3p,
hsa-miR-6090, hsa-miR-5700, hsa-let-7c-5p, hsa-miR-5589-5p, hsa-miR-1296-3p, hsa-miR-383-3p, hsa-miR-3159, hsa-miR-143-3p, hsa-miR-223-5p, hsa-miR-522-3p, hsa-miR-450a-1-3p, hsa-miR-4323, hsa-miR-1305, hsa-miR-6820-3p, hsa-miR-9-5p, hsa-miR-1266-5p, hsa-miR-4789-5p, hsa-miR-3180, hsa-miR-1178-5p, hsa-miR-6816-3p, hsa-miR-939-3p, hsa-miR-532-3p, hsa-miR-2278, hsa-miR-6730-5p, hsa-miR-548d-3p,
hsa-miR-6516-5p, hsa-miR-888-3p, hsa-miR-6130, hsa-miR-4292, hsa-miR-519d-3p, hsa-miR-6770-3p, hsa-miR-601, hsa-miR-6837-3p, hsa-miR-6081, hsa-miR-3178, hsa-miR-4784, hsa-miR-5009-5p, hsa-miR-3937, hsa-miR-3689d, hsa-miR-1277-5p, hsa-miR-149-3p, hsa-miR-891b, hsa-miR-222-3p, hsa-miR-6127, hsa-miR-4524a-3p, hsa-miR-24-1-5p, hsa-miR-185-5p, hsa-miR-525-5p, hsa-miR-2355-3p, hsa-miR-3154,
hsa-miR-3605-5p, hsa-miR-7154-3p, hsa-miR-5692c, hsa-miR-106a-5p, hsa-miR-5683, hsa-miR-548h-3p, hsa-miR-6751-3p, hsa-miR-1825, hsa-miR-8084, hsa-miR-3155a, hsa-miR-374a-5p, hsa-miR-337-3p, hsa-miR-28-5p, hsa-miR-221-3p, hsa-miR-1225-5p, hsa-miR-9-3p, hsa-miR-335-5p, hsa-miR-6124, hsa-miR-544a, hsa-miR-3907, hsa-miR-6883-5p, hsa-miR-3912-5p, hsa-miR-6511a-5p, hsa-miR-3137, hsa-miR-504-3p,
hsa-miR-105-5p, hsa-miR-5697, hsa-miR-520a-3p, hsa-miR-2467-3p, hsa-miR-6780a-3p, hsa-miR-3180-5p, hsa-miR-92a-1-5p, hsa-miR-5004-5p, hsa-miR-608, hsa-miR-7151-3p, hsa-miR-27a-5p, hsa-miR-1236-5p, hsa-miR-128-1-5p, hsa-miR-129-5p, hsa-miR-7-2-3p, hsa-miR-92a-3p, hsa-miR-5186, hsa-miR-3164, hsa-miR-203a-3p, hsa-miR-8054, hsa-miR-8062, hsa-miR-6806-3p, hsa-miR-1908-5p, hsa-miR-3681-3p, hsa-miR-6772-5p,
hsa-miR-6769b-3p, hsa-miR-944, hsa-miR-3936, hsa-miR-6832-3p, hsa-miR-626, hsa-miR-3942-3p, hsa-miR-6831-5p, hsa-miR-4277, hsa-miR-6738-5p, hsa-miR-6807-5p, hsa-miR-6803-5p, hsa-miR-1252-3p, hsa-miR-5006-3p, hsa-let-7b-5p, hsa-miR-3912-3p, hsa-miR-4289, hsa-miR-204-5p, hsa-miR-636, hsa-miR-1910-5p, hsa-miR-4471, hsa-miR-181d-5p, hsa-miR-7515, hsa-miR-5572, hsa-miR-6760-5p, hsa-miR-4643,
hsa-miR-663a, hsa-miR-425-5p, hsa-miR-3183, hsa-miR-7113-3p, hsa-miR-147a, hsa-miR-410-3p, hsa-miR-145-5p, hsa-miR-429, hsa-miR-4280, hsa-miR-3973, hsa-miR-3189-5p, hsa-miR-3679-5p, hsa-miR-6730-3p, hsa-miR-5196-5p, hsa-miR-892c-5p, hsa-miR-6513-5p, hsa-miR-6754-3p, hsa-miR-183-5p, hsa-miR-597-5p, hsa-miR-572, hsa-miR-607, hsa-miR-409-5p, hsa-miR-541-3p, hsa-miR-5698, hsa-miR-181a-5p,
hsa-miR-6828-5p, hsa-miR-2054, hsa-miR-1290, hsa-miR-224-5p, hsa-miR-4733-5p, hsa-miR-6871-5p, hsa-miR-133b, hsa-miR-3916, hsa-miR-454-3p, hsa-miR-4428, hsa-miR-421, hsa-miR-4271, hsa-miR-542-3p, hsa-miR-526b-5p, hsa-miR-664b-3p, hsa-miR-4741, hsa-miR-7106-5p, hsa-miR-4493, hsa-miR-7-1-3p, hsa-miR-4320, hsa-miR-127-5p, hsa-miR-4739, hsa-miR-29b-3p, hsa-miR-650, hsa-miR-548k,
hsa-miR-4693-5p, hsa-miR-3150b-3p, hsa-miR-920, hsa-miR-30c-5p, hsa-miR-1250-3p, hsa-miR-301a-3p, hsa-miR-3180-3p, hsa-miR-6786-5p, hsa-miR-4452, hsa-miR-424-5p, hsa-miR-29a-3p, hsa-miR-148b-5p, hsa-miR-374c-5p, hsa-miR-5702, hsa-miR-4516, hsa-miR-4761-5p, hsa-miR-548bb-3p, hsa-miR-624-3p, hsa-miR-4719, hsa-miR-502-3p, hsa-miR-6077, hsa-miR-365a-3p, hsa-miR-4429, hsa-miR-4685-5p, hsa-miR-3609,
hsa-miR-5589-3p, hsa-miR-6808-5p, hsa-miR-516a-5p, hsa-miR-302f, hsa-miR-7109-5p, hsa-miR-1228-5p, hsa-miR-216a-5p, hsa-miR-1207-3p, hsa-miR-5703, hsa-miR-378a-3p, hsa-miR-1295a, hsa-miR-4731-5p, hsa-miR-6846-5p, hsa-miR-34b-3p, hsa-miR-2909, hsa-miR-6770-5p, hsa-miR-3911, hsa-miR-6790-5p, hsa-miR-6068, hsa-miR-134-3p, hsa-miR-6811-3p, hsa-miR-675-5p, hsa-miR-148a-3p, hsa-miR-6503-3p, hsa-miR-30a-3p,
hsa-miR-3140-3p, hsa-miR-497-5p, hsa-miR-6851-5p, hsa-miR-4512, hsa-miR-20a-5p, hsa-miR-4447, hsa-miR-874-3p, hsa-miR-625-5p, hsa-miR-5580-3p, hsa-miR-622, hsa-miR-10a-3p, hsa-miR-1827, hsa-miR-5580-5p, hsa-miR-5007-3p, hsa-miR-4466, hsa-miR-4267, hsa-miR-937-5p, hsa-miR-138-2-3p
